Organism: Homo sapiens
Source: Human Phenotype Ontology gene annotations

Genes with this phenotype in their diseases (31):
- ACVR1 (activin A receptor type 1): fibrodysplasia ossificans progressiva (OMIM:135100)
- BMPR1B (bone morphogenetic protein receptor type 1B): acromesomelic dysplasia 3 (OMIM:609441, 1/1)
- BNIP1 (BCL2 interacting protein 1): spondyloepiphyseal dysplasia, Holling type (OMIM:621345, 1/1)
- BRD4 (bromodomain containing 4): Cornelia de Lange syndrome (ORPHA:199, very frequent); Cornelia de Lange syndrome 6 (OMIM:620568, 1/1)
- CANT1 (calcium activated nucleotidase 1): Desbuquois dysplasia 1 (OMIM:251450)
- DLK1 (delta like non-canonical Notch ligand 1): Kagami-Ogata syndrome due to paternal uniparental disomy of chromosome 14 (ORPHA:96334, occasional)
- FANCI (FA complementation group I): Fanconi anemia complementation group I (OMIM:609053, 1/3)
- FZD2 (frizzled class receptor 2): autosomal dominant omodysplasia (OMIM:164745); Autosomal dominant omodysplasia (ORPHA:93328, very frequent)
- GDF5 (growth differentiation factor 5): brachydactyly type A1C (OMIM:615072, 4/4); Angel-shaped phalango-epiphyseal dysplasia (ORPHA:63442, very frequent); brachydactyly type C (OMIM:113100, 1/3)
- HDAC8 (histone deacetylase 8): Cornelia de Lange syndrome (ORPHA:199, very frequent)
- HOXA13 (homeobox A13): hand-foot-genital syndrome (OMIM:140000, 3/3); Hand-foot-genital syndrome (ORPHA:2438, very frequent)
- LAMA5 (laminin subunit alpha 5): bent bone dysplasia syndrome 2 (OMIM:620076, 1/3)
- LEF1 (lymphoid enhancer binding factor 1): Ectodermal dysplasia 17 with or without limb malformations (OMIM:621224, 1/5)
- MAU2 (MAU2 sister chromatid cohesion factor): Cornelia de Lange syndrome (ORPHA:199, very frequent)
- MEG3 (maternally expressed 3): Kagami-Ogata syndrome due to paternal uniparental disomy of chromosome 14 (ORPHA:96334, occasional)
- NIPBL (NIPBL cohesin loading factor): Cornelia de Lange syndrome (ORPHA:199, very frequent)
- NOG (noggin): tarsal-carpal coalition syndrome (OMIM:186570, frequent); brachydactyly type B2 (OMIM:611377, 7/10)
- PCNT (pericentrin): microcephalic osteodysplastic primordial dwarfism type II (OMIM:210720)
- RAD21 (RAD21 cohesin complex component): Cornelia de Lange syndrome (ORPHA:199, very frequent)
- ROBO1 (roundabout guidance receptor 1): neurooculorenal syndrome (OMIM:620305, 1/3)
- RTL1 (retrotransposon Gag like 1): Kagami-Ogata syndrome due to paternal uniparental disomy of chromosome 14 (ORPHA:96334, occasional)
- SALL4 (spalt like transcription factor 4): IVIC syndrome (OMIM:147750)
- SETBP1 (SET binding protein 1): Schinzel-Giedion midface retraction syndrome (OMIM:269150); Schinzel-Giedion syndrome (ORPHA:798, occasional)
- SF3B4 (splicing factor 3b subunit 4): Nager acrofacial dysostosis (OMIM:154400, 2/2)
- SMC1A (structural maintenance of chromosomes 1A): Cornelia de Lange syndrome (ORPHA:199, very frequent)
- SMC3 (structural maintenance of chromosomes 3): Cornelia de Lange syndrome (ORPHA:199, very frequent)
- SOX9 (SRY-box transcription factor 9): campomelic dysplasia (OMIM:114290, 2/5)
- SRCAP (Snf2 related CREBBP activator protein): Floating-Harbor syndrome (OMIM:136140, 1/9)
- TBX5 (T-box transcription factor 5): Holt-Oram syndrome (OMIM:142900, 1/1)
- TOP2B (DNA topoisomerase II beta): B-cell immunodeficiency, distal limb anomalies, and urogenital malformations (OMIM:609296, 1/1)
- VPS35L (VPS35 endosomal protein sorting factor like): Ritscher-Schinzel syndrome 3 (OMIM:619135, 2/2)

Phenotype: Short 1st metacarpal
A developmental defect characterized by reduced length of the first metacarpal (long bone) of the hand.
Identifier: HP:0010034
Synonyms: First metacarpal hypoplasia; First metacarpals hypoplastic; Hypoplastic 1st metacarpal; Short first metacarpal; Short first metacarpals; Shortened 1st long bone of hand
Parent terms: is a Short phalanx of the thumb; is a Aplasia/Hypoplasia of the 1st metacarpal; is a Short metacarpal
